Tympanic membrane hypermobility
Homo sapiens, Human Phenotype Ontology gene annotations

Abnormally increased ability to move of the tympanic membrane.

Identifier: HP:6000015
Synonyms: Hypercompliant tympanic membrane
Parent terms: is a Abnormal ear physiology

Genes with this phenotype in their diseases (3):
- BMP4 (bone morphogenetic protein 4): Stickler syndrome type 2 (ORPHA:90654, frequent)
- COL11A1 (collagen type XI alpha 1 chain): Stickler syndrome type 2 (ORPHA:90654, frequent); Stickler syndrome type 2 (OMIM:604841, 16/65)
- COL2A1 (collagen type II alpha 1 chain): Stickler syndrome type 1 (ORPHA:90653, frequent)
